nuclear transport
Rattus norvegicus, Gene Ontology annotations

The directed movement of substances into, out of, or within the nucleus.

Identifier: GO:0051169
Synonyms: nucleus transport
Parent terms: is a intracellular transport
Child terms with annotated genes: nucleocytoplasmic transport (239)
Aspect: biological process
Evidence codes: IEA electronic annotation; ISO sequence orthology; TAS traceable author statement

Genes annotated directly (5):
- Hcls1 (hematopoietic cell specific Lyn substrate 1): involved in, IEA; ISO
- Ppib (peptidylprolyl isomerase B): involved in, TAS PMID:10935542
- Ranbp17 (RAN binding protein 17): involved in, IEA
- Xpo4 (exportin 4): involved in, IEA
- Xpo7 (exportin 7): involved in, IEA

Further genes annotated to more specific terms (236):
Cfl1, Tnpo2, Nup50, Nup188, Nop9, Akirin2, Eif4enif1, Chtopl1, Lsg1, Tsc2, Adar, Stk4, Ythdc1, Ssbl1, AABR07055527.1, Kcnq2, Nr4a1, Ranbp1l1, Nmd3, Nxf2, Hspa8, Nup155, Hspa12a, Da2-19, Fbxo22,
Eif6, Fmr1, Pola2, Prickle1, Cchcr1, LOC134485936, Nup62, Heatr3, Ranbp3, Ing1, Ipo5, Phax, Hnrnpa2b1, Syk, Cdk5, Nxt1, Nutf2, 1700009N14Rikl, Hikeshi, Smurf1, Med1, Ranbp3l, Frat1, ENSRNOG00000069417, Kcnq3,
Ddx39b, Nup160, Sqstm1, Zc3h11a, Lmna, Rangap1, Pml, Nup98, Alyref, Nemf, AABR07025089.1, Anp32a, Rita1l1, Atxn1, Desi1, Ranbp6, Nup205, Thoc7, Nxf7, Pik3r1, Hnrnpa1, Agt, Ssb, Six2, Ube2i,
Ddx39a, Strada, Cdkn1b, Neurod1, Bcl3, Ipo8, Nutf2l1, Kpna4, Srsf3, Rpain, Zfp384, Sarnp, Ncbp2, Nup42, Nup54, Ipo4, Phb2, Abra, Nup93, Thoc5, Gckr, Cdkn1a, Sdad1, Zc3h11d, Traf3ip2,
Nfkbia, Mlxip, Thoc2, Nup58, Fchsd1, Aaas, Rbm8a, Thoc6, Stk3, Eny2, Kpna5, Gle1, Six3, Nup85, AABR07064719.2, Pom121l2, Mbtps1, Ndc1, Rasl2-9, Pkd1, Nup88, Chtop, Thoc3, Gpn3, Ipo13,
Hspa9, Drd1, Dyrk1a, Nxf3, Sfn, Fyttd1, Gle1l1, Nup133, Ahcyl1, Agap3, Axin1, Mmp12, Rsrc1, Cwh43, Pcid2, Rgs14, Ipo9, Ddx5, Rbm15b, Phip, Nup153, Magoh, Xpo1, Appl1, Eif4a3,
Il33, Notch1, Egr2, Sem1, Xpo5, Ranbp1, Rita1, Sirt6, Ltv1, Npm1, Nup35, Kpna2, Fam53c, Elavl1, Ranbp2, Atf2, Nxf5, Tpr, Kpna2l1, Pabpn1, Tert, Tgfb1, E2f3, Kpna7, Cdan1,
Rbm33, Nfatc3, Ankrd54, Bmal1, Kpnb1, Rps15, Nxt2, Akap13, Malt1, Nup107, Ncbp3, Mlx, Gpn1, Nup214, Camk1, Tnpo1, Iws1, Sec13, Eif4e, Ankle1, Txnip, Snupn, Calr, Rae1, Spg11,
Cry2, Mcm3ap, Stradb, Pom121, Tp53, Nup62cl, Kpna6, Ncbp1, Ddx25, Sprn, Chp1, Ppp3ca, Cited1, Xpo6, Ran, Fam53b, Xpot, Poldip3, Thoc2l, Tnpo3, Kpna3, Camk4, Lrrk2, Gsk3b, Appl2,
Nup210, Lzts2, Thoc1, Stat3, Pttg1ip, Ipo7, Tmco6, Fgf9, Nxf1, Kpna1, Nos3
